Organism: Saccharomyces cerevisiae S288C
Source: Saccharomyces Genome Database phenotype annotations (part 7 of 9)

Genes whose perturbation gives this phenotype, continued:
- FLC2 (flavin adenine dinucleotide transporter FLC2): null, systematic mutation set, small defect in vacuolar fragmentation PMID:23383298
- PEX4: null, systematic mutation set, small defect in vacuolar fragmentation PMID:23383298
- SIF2: null, systematic mutation set, small defect in vacuolar fragmentation PMID:23383298
- MRH4: null, systematic mutation set, strong defect in vacuolar fragmentation PMID:23383298
- GLO2: null, systematic mutation set, small defect in vacuolar fragmentation PMID:23383298
- ZDS1: null, systematic mutation set, small defect in vacuolar fragmentation PMID:23383298
- ATF2: null, systematic mutation set, small defect in vacuolar fragmentation PMID:23383298
- PTC7: null, systematic mutation set, moderate defect in vacuolar fragmentation PMID:23383298
- YDL118W: null, systematic mutation set, small defect in vacuolar fragmentation PMID:23383298
- QCR10: null, systematic mutation set, small defect in vacuolar fragmentation PMID:23383298
- FZO1: null, systematic mutation set, small defect in vacuolar fragmentation PMID:23383298
- SWC7: null, systematic mutation set, small defect in vacuolar fragmentation PMID:23383298
- GLD1: null, systematic mutation set, small defect in vacuolar fragmentation PMID:23383298
- SAC6: null, systematic mutation set, small defect in vacuolar fragmentation PMID:23383298
- WHI2 (Whi2p): null, systematic mutation set, small defect in vacuolar fragmentation PMID:23383298
- FRT2: null, systematic mutation set, small defect in vacuolar fragmentation PMID:23383298
- TAG1: null, systematic mutation set, small defect in vacuolar fragmentation PMID:23383298
- NAT1: null, systematic mutation set, small defect in vacuolar fragmentation PMID:23383298
- GRX3: null, systematic mutation set, small defect in vacuolar fragmentation PMID:23383298
- REF2: null, systematic mutation set, small defect in vacuolar fragmentation PMID:23383298
- FMP32: null, systematic mutation set, small defect in vacuolar fragmentation PMID:23383298
- PEP8: null, systematic mutation set, small defect in vacuolar fragmentation PMID:23383298
- AEP3: null, systematic mutation set, strong defect in vacuolar fragmentation PMID:23383298
- ERV46: null, systematic mutation set, small defect in vacuolar fragmentation PMID:23383298
- YPK2: null, systematic mutation set, small defect in vacuolar fragmentation PMID:23383298
- CAT8: null, systematic mutation set, small defect in vacuolar fragmentation PMID:23383298
- TIS11: null, systematic mutation set, small defect in vacuolar fragmentation PMID:23383298
- RPS4B: null, systematic mutation set, small defect in vacuolar fragmentation PMID:23383298
- PPH3: null, systematic mutation set, small defect in vacuolar fragmentation PMID:23383298
- MRPS35 (mitochondrial 37S ribosomal protein mS45 MRPS35): null, systematic mutation set, very strong defect in vacuolar fragmentation PMID:23383298
- DOS2: null, systematic mutation set, small defect in vacuolar fragmentation PMID:23383298
- LAP3: null, systematic mutation set, small defect in vacuolar fragmentation PMID:23383298
- PHM7: null, systematic mutation set, small defect in vacuolar fragmentation PMID:23383298
- MCT1: null, systematic mutation set, small defect in vacuolar fragmentation PMID:23383298
- HXT5: null, systematic mutation set, small defect in vacuolar fragmentation PMID:23383298
- YGR051C: null, systematic mutation set, small defect in vacuolar fragmentation PMID:23383298
- BRO1: null, systematic mutation set, strong defect in vacuolar fragmentation PMID:23383298
- UBC12: null, systematic mutation set, small defect in vacuolar fragmentation PMID:23383298
- YDR271C: null, systematic mutation set, small defect in vacuolar fragmentation PMID:23383298
- RPS19A: null, systematic mutation set, small defect in vacuolar fragmentation PMID:23383298
- YDR509W: null, systematic mutation set, very strong defect in vacuolar fragmentation PMID:23383298
- HOM3: null, systematic mutation set, small defect in vacuolar fragmentation PMID:23383298
- SXM1: null, systematic mutation set, small defect in vacuolar fragmentation PMID:23383298
- VPS34 (phosphatidylinositol 3-kinase VPS34): null, classical genetics, hypertonic shock, Absent hypertonically induced vacuole fragmentation PMID:22787281
- HXT8 (hexose transporter HXT8): null, systematic mutation set, small defect in vacuolar fragmentation PMID:23383298
- CBP6: null, systematic mutation set, small defect in vacuolar fragmentation PMID:23383298
- FLX1 (flavin adenine dinucleotide transporter FLX1): null, systematic mutation set, small defect in vacuolar fragmentation PMID:23383298
- FAP1 (Fap1p): null, systematic mutation set, small defect in vacuolar fragmentation PMID:23383298
- SAM3 (bifunctional polyamine/amino acid permease SAM3): null, systematic mutation set, small defect in vacuolar fragmentation PMID:23383298
- NCW2 (Ncw2p): null, systematic mutation set, small defect in vacuolar fragmentation PMID:23383298
- MGM101: null, systematic mutation set, small defect in vacuolar fragmentation PMID:23383298
- SNC2: null, systematic mutation set, small defect in vacuolar fragmentation PMID:23383298
- TEF4: null, systematic mutation set, small defect in vacuolar fragmentation PMID:23383298
- CSE2: null, systematic mutation set, moderate defect in vacuolar fragmentation PMID:23383298
- PAA1: null, systematic mutation set, small defect in vacuolar fragmentation PMID:23383298
- YPR170C: null, systematic mutation set, small defect in vacuolar fragmentation PMID:23383298
- SGM1: null, systematic mutation set, small defect in vacuolar fragmentation PMID:23383298
- RPS27A: null, systematic mutation set, small defect in vacuolar fragmentation PMID:23383298
- RAD7: null, systematic mutation set, very strong defect in vacuolar fragmentation PMID:23383298
- YFR057W: null, systematic mutation set, small defect in vacuolar fragmentation PMID:23383298
- PEX29: null, systematic mutation set, small defect in vacuolar fragmentation PMID:23383298
- PPH22: null, systematic mutation set, small defect in vacuolar fragmentation PMID:23383298
- EXG1: null, systematic mutation set, small defect in vacuolar fragmentation PMID:23383298
- MSD1: null, systematic mutation set, small defect in vacuolar fragmentation PMID:23383298
- FMO1: null, systematic mutation set, small defect in vacuolar fragmentation PMID:23383298
- HIS2: null, systematic mutation set, small defect in vacuolar fragmentation PMID:23383298
- PXP1: null, systematic mutation set, small defect in vacuolar fragmentation PMID:23383298
- BAG7: null, systematic mutation set, small defect in vacuolar fragmentation PMID:23383298
- DID2: null, systematic mutation set, moderate defect in vacuolar fragmentation PMID:23383298
- IZH1: null, systematic mutation set, small defect in vacuolar fragmentation PMID:23383298
- YOR342C: null, systematic mutation set, small defect in vacuolar fragmentation PMID:23383298
- RIM101: null, systematic mutation set, small defect in vacuolar fragmentation PMID:23383298
- YNL046W: null, systematic mutation set, small defect in vacuolar fragmentation PMID:23383298
- RBG1: null, systematic mutation set, small defect in vacuolar fragmentation PMID:23383298
- DAL3: null, systematic mutation set, small defect in vacuolar fragmentation PMID:23383298
- LPP1: null, systematic mutation set, small defect in vacuolar fragmentation PMID:23383298
- MKT1: null, systematic mutation set, small defect in vacuolar fragmentation PMID:23383298
- BUD27: null, systematic mutation set, small defect in vacuolar fragmentation PMID:23383298
- DIN7: null, systematic mutation set, small defect in vacuolar fragmentation PMID:23383298
- OXP1: null, systematic mutation set, small defect in vacuolar fragmentation PMID:23383298
- RRG1: null, systematic mutation set, small defect in vacuolar fragmentation PMID:23383298
- ICY1: null, systematic mutation set, small defect in vacuolar fragmentation PMID:23383298
- FIG4: null, systematic mutation set, very strong defect in vacuolar fragmentation PMID:23383298
- ATG12: null, systematic mutation set, small defect in vacuolar fragmentation PMID:23383298
- MPM1: null, systematic mutation set, small defect in vacuolar fragmentation PMID:23383298
- YEL014C: null, systematic mutation set, small defect in vacuolar fragmentation PMID:23383298
- RPL40B: null, systematic mutation set, small defect in vacuolar fragmentation PMID:23383298
- GVP36: null, systematic mutation set, small defect in vacuolar fragmentation PMID:23383298
- LYS4: null, systematic mutation set, small defect in vacuolar fragmentation PMID:23383298
- DFP2: null, systematic mutation set, small defect in vacuolar fragmentation PMID:23383298
- TDA1: null, systematic mutation set, small defect in vacuolar fragmentation PMID:23383298
- PHO2: null, systematic mutation set, small defect in vacuolar fragmentation PMID:23383298
- BOL2: null, systematic mutation set, small defect in vacuolar fragmentation PMID:23383298
- YOL153C: null, systematic mutation set, small defect in vacuolar fragmentation PMID:23383298
- TBS1: null, systematic mutation set, small defect in vacuolar fragmentation PMID:23383298
- RPS9B: null, systematic mutation set, small defect in vacuolar fragmentation PMID:23383298
- MPC2: null, systematic mutation set, small defect in vacuolar fragmentation PMID:23383298
- LEU1: null, systematic mutation set, moderate defect in vacuolar fragmentation PMID:23383298
- YOL035C: null, systematic mutation set, small defect in vacuolar fragmentation PMID:23383298
- BUD6: null, systematic mutation set, small defect in vacuolar fragmentation PMID:23383298
- PSG1 (Psg1p): null, systematic mutation set, small defect in vacuolar fragmentation PMID:23383298
- YER039C-A: null, systematic mutation set, small defect in vacuolar fragmentation PMID:23383298
- IGO1: null, systematic mutation set, small defect in vacuolar fragmentation PMID:23383298
- COX10: null, systematic mutation set, small defect in vacuolar fragmentation PMID:23383298
- CLB6: null, systematic mutation set, small defect in vacuolar fragmentation PMID:23383298
- HOM6: null, systematic mutation set, small defect in vacuolar fragmentation PMID:23383298
- PHO4: null, systematic mutation set, small defect in vacuolar fragmentation PMID:23383298
- USV1: null, systematic mutation set, small defect in vacuolar fragmentation PMID:23383298
- NUC1: null, systematic mutation set, moderate defect in vacuolar fragmentation PMID:23383298
- HIT1: null, systematic mutation set, small defect in vacuolar fragmentation PMID:23383298
- PCL7: null, systematic mutation set, small defect in vacuolar fragmentation PMID:23383298
- VSB1: null, systematic mutation set, small defect in vacuolar fragmentation PMID:23383298
- DRN1: null, systematic mutation set, small defect in vacuolar fragmentation PMID:23383298
- YPL199C: null, systematic mutation set, moderate defect in vacuolar fragmentation PMID:23383298
- MSS116: null, systematic mutation set, small defect in vacuolar fragmentation PMID:23383298
- ECM19: null, systematic mutation set, small defect in vacuolar fragmentation PMID:23383298
- RTN2: null, systematic mutation set, small defect in vacuolar fragmentation PMID:23383298
- YHP1: null, systematic mutation set, small defect in vacuolar fragmentation PMID:23383298
- YLR456W: null, systematic mutation set, small defect in vacuolar fragmentation PMID:23383298
- DXO1 (Dxo1p): null, systematic mutation set, small defect in vacuolar fragmentation PMID:23383298
- LSM1: null, systematic mutation set, small defect in vacuolar fragmentation PMID:23383298
- MSA1: null, systematic mutation set, small defect in vacuolar fragmentation PMID:23383298
- VID27 (Vid27p): null, systematic mutation set, small defect in vacuolar fragmentation PMID:23383298
- SOD1: null, systematic mutation set, small defect in vacuolar fragmentation PMID:23383298
- YJR124C: null, systematic mutation set, small defect in vacuolar fragmentation PMID:23383298
- BPT1: null, systematic mutation set, small defect in vacuolar fragmentation PMID:23383298
- YNL092W: null, systematic mutation set, small defect in vacuolar fragmentation PMID:23383298
- COX18: null, systematic mutation set, small defect in vacuolar fragmentation PMID:23383298
- NNK1: null, systematic mutation set, small defect in vacuolar fragmentation PMID:23383298
- TAX4: null, systematic mutation set, small defect in vacuolar fragmentation PMID:23383298
- SRL3: null, systematic mutation set, moderate defect in vacuolar fragmentation PMID:23383298
- RPL21A (60S ribosomal protein eL21 RPL21A): null, systematic mutation set, small defect in vacuolar fragmentation PMID:23383298
- FMP16: null, systematic mutation set, small defect in vacuolar fragmentation PMID:23383298
- YNL034W: null, systematic mutation set, small defect in vacuolar fragmentation PMID:23383298
- VPS52: null, systematic mutation set, small defect in vacuolar fragmentation PMID:23383298
- APS1: null, systematic mutation set, strong defect in vacuolar fragmentation PMID:23383298
- CWH43: null, systematic mutation set, small defect in vacuolar fragmentation PMID:23383298
- KIP3: null, systematic mutation set, small defect in vacuolar fragmentation PMID:23383298
- OXR1: null, systematic mutation set, small defect in vacuolar fragmentation PMID:23383298
- ROM1: null, systematic mutation set, small defect in vacuolar fragmentation PMID:23383298
- YCL042W: null, systematic mutation set, small defect in vacuolar fragmentation PMID:23383298
- SLI1: null, systematic mutation set, small defect in vacuolar fragmentation PMID:23383298
- AMN1: null, systematic mutation set, small defect in vacuolar fragmentation PMID:23383298
- EEB1: null, systematic mutation set, small defect in vacuolar fragmentation PMID:23383298
- SIL1: null, systematic mutation set, small defect in vacuolar fragmentation PMID:23383298
- ATP20: null, systematic mutation set, small defect in vacuolar fragmentation PMID:23383298
- GIS1: null, systematic mutation set, small defect in vacuolar fragmentation PMID:23383298
- HMS1: null, systematic mutation set, small defect in vacuolar fragmentation PMID:23383298
- RPL6B: null, systematic mutation set, small defect in vacuolar fragmentation PMID:23383298
- VPS3: null, systematic mutation set, strong defect in vacuolar fragmentation PMID:23383298
- ATG39: null, systematic mutation set, small defect in vacuolar fragmentation PMID:23383298
- ESBP6: null, systematic mutation set, small defect in vacuolar fragmentation PMID:23383298
- RIM4: null, systematic mutation set, small defect in vacuolar fragmentation PMID:23383298
- SHO1: null, systematic mutation set, small defect in vacuolar fragmentation PMID:23383298
- IFA38 (ketoreductase): null, systematic mutation set, small defect in vacuolar fragmentation PMID:23383298
- RAD54: null, systematic mutation set, small defect in vacuolar fragmentation PMID:23383298
- VPS69: null, systematic mutation set, small defect in vacuolar fragmentation PMID:23383298
- HMF1: null, systematic mutation set, small defect in vacuolar fragmentation PMID:23383298
- QRI5: null, systematic mutation set, small defect in vacuolar fragmentation PMID:23383298
- AGC1: null, systematic mutation set, small defect in vacuolar fragmentation PMID:23383298
- FDO1: null, systematic mutation set, small defect in vacuolar fragmentation PMID:23383298
- MSE1: null, systematic mutation set, small defect in vacuolar fragmentation PMID:23383298
- RSM19: null, systematic mutation set, small defect in vacuolar fragmentation PMID:23383298
- UBC13: null, systematic mutation set, moderate defect in vacuolar fragmentation PMID:23383298
- RSM7: null, systematic mutation set, small defect in vacuolar fragmentation PMID:23383298
- YPL205C: null, systematic mutation set, small defect in vacuolar fragmentation PMID:23383298
- SNN1: null, systematic mutation set, small defect in vacuolar fragmentation PMID:23383298
- GID12: null, systematic mutation set, small defect in vacuolar fragmentation PMID:23383298
- PAM17: null, systematic mutation set, small defect in vacuolar fragmentation PMID:23383298
- SSZ1: null, systematic mutation set, moderate defect in vacuolar fragmentation PMID:23383298
- FMP48: null, systematic mutation set, small defect in vacuolar fragmentation PMID:23383298
- MRPL17: null, systematic mutation set, very strong defect in vacuolar fragmentation PMID:23383298
- MLO127: null, systematic mutation set, small defect in vacuolar fragmentation PMID:23383298
- PLB1: null, systematic mutation set, strong defect in vacuolar fragmentation PMID:23383298
- CBC2 (nuclear cap-binding protein subunit CBC2): null, systematic mutation set, small defect in vacuolar fragmentation PMID:23383298
- UBC8: null, systematic mutation set, small defect in vacuolar fragmentation PMID:23383298
- MET18: null, systematic mutation set, small defect in vacuolar fragmentation PMID:23383298
- ENV7: null, systematic mutation set, small defect in vacuolar fragmentation PMID:23383298
- APJ1: null, systematic mutation set, small defect in vacuolar fragmentation PMID:23383298
- FRT1: null, systematic mutation set, small defect in vacuolar fragmentation PMID:23383298
- BUB3: null, systematic mutation set, small defect in vacuolar fragmentation PMID:23383298
- ERG3: null, systematic mutation set, small defect in vacuolar fragmentation PMID:23383298
- BUD26: null, systematic mutation set, moderate defect in vacuolar fragmentation PMID:23383298
- YPL247C: null, systematic mutation set, small defect in vacuolar fragmentation PMID:23383298
- OAC1: null, systematic mutation set, small defect in vacuolar fragmentation PMID:23383298
- ATP15: null, systematic mutation set, moderate defect in vacuolar fragmentation PMID:23383298
- LPD1: null, systematic mutation set, small defect in vacuolar fragmentation PMID:23383298
- DBF2: null, systematic mutation set, small defect in vacuolar fragmentation PMID:23383298
- SSB1: null, systematic mutation set, small defect in vacuolar fragmentation PMID:23383298
- VAC8: null, systematic mutation set, small defect in vacuolar fragmentation PMID:23383298
- VPS1: null, classical genetics, hypertonic shock, defective hypertonically induced vacuole fragmentation: shallow invaginations and no fragmentation PMID:22787281; null, systematic mutation set, small defect in vacuolar fragmentation PMID:23383298
- GLG1: null, systematic mutation set, small defect in vacuolar fragmentation PMID:23383298
- PAC10: null, systematic mutation set, moderate defect in vacuolar fragmentation PMID:23383298
- EXO1: null, systematic mutation set, small defect in vacuolar fragmentation PMID:23383298
- SIA1: null, systematic mutation set, small defect in vacuolar fragmentation PMID:23383298
- PAU2: null, systematic mutation set, small defect in vacuolar fragmentation PMID:23383298
- AVT2: null, systematic mutation set, small defect in vacuolar fragmentation PMID:23383298
- HXT14: null, systematic mutation set, small defect in vacuolar fragmentation PMID:23383298
- TOF2: null, systematic mutation set, small defect in vacuolar fragmentation PMID:23383298
- IES4 (Ies4p): null, systematic mutation set, moderate defect in vacuolar fragmentation PMID:23383298
- PLP1 (Plp1p): null, systematic mutation set, small defect in vacuolar fragmentation PMID:23383298
- NPY1: null, systematic mutation set, small defect in vacuolar fragmentation PMID:23383298
- YBR032W: null, systematic mutation set, small defect in vacuolar fragmentation PMID:23383298
- XKS1: null, systematic mutation set, small defect in vacuolar fragmentation PMID:23383298
- YDR290W: null, systematic mutation set, small defect in vacuolar fragmentation PMID:23383298
- SUV3: null, systematic mutation set, small defect in vacuolar fragmentation PMID:23383298
- YKE4: null, systematic mutation set, very strong defect in vacuolar fragmentation PMID:23383298
- CYB5: null, systematic mutation set, small defect in vacuolar fragmentation PMID:23383298
- ERD1: null, systematic mutation set, small defect in vacuolar fragmentation PMID:23383298
- BSC5: null, systematic mutation set, small defect in vacuolar fragmentation PMID:23383298
- MDR1: null, systematic mutation set, small defect in vacuolar fragmentation PMID:23383298
- AIM18: null, systematic mutation set, small defect in vacuolar fragmentation PMID:23383298
- SCP1: null, systematic mutation set, small defect in vacuolar fragmentation PMID:23383298
- GLO4: null, systematic mutation set, small defect in vacuolar fragmentation PMID:23383298
- LIN1: null, systematic mutation set, small defect in vacuolar fragmentation PMID:23383298
- NOP16: null, systematic mutation set, small defect in vacuolar fragmentation PMID:23383298
- YJR015W: null, systematic mutation set, small defect in vacuolar fragmentation PMID:23383298
- MIC27 (Mic27p): null, systematic mutation set, small defect in vacuolar fragmentation PMID:23383298
- SPT8: null, systematic mutation set, small defect in vacuolar fragmentation PMID:23383298
- GPM3: null, systematic mutation set, small defect in vacuolar fragmentation PMID:23383298
- YDR340W: null, systematic mutation set, small defect in vacuolar fragmentation PMID:23383298
- YHL012W (UTP--glucose-1-phosphate uridylyltransferase): null, systematic mutation set, moderate defect in vacuolar fragmentation PMID:23383298
- HSE1: null, systematic mutation set, moderate defect in vacuolar fragmentation PMID:23383298
- YOR325W: null, systematic mutation set, small defect in vacuolar fragmentation PMID:23383298
- CIR1: null, systematic mutation set, small defect in vacuolar fragmentation PMID:23383298
- DNL4: null, systematic mutation set, small defect in vacuolar fragmentation PMID:23383298
- EPO1: null, systematic mutation set, small defect in vacuolar fragmentation PMID:23383298
- PSR2: null, systematic mutation set, small defect in vacuolar fragmentation PMID:23383298
- GGC1: null, systematic mutation set, small defect in vacuolar fragmentation PMID:23383298
- CCP1: null, systematic mutation set, small defect in vacuolar fragmentation PMID:23383298
- PCT1: null, systematic mutation set, small defect in vacuolar fragmentation PMID:23383298
- CHS1: null, systematic mutation set, small defect in vacuolar fragmentation PMID:23383298
- YLR123C: null, systematic mutation set, small defect in vacuolar fragmentation PMID:23383298
- CHA1: null, systematic mutation set, small defect in vacuolar fragmentation PMID:23383298
- OPI10: null, systematic mutation set, small defect in vacuolar fragmentation PMID:23383298
- MRPL13: null, systematic mutation set, small defect in vacuolar fragmentation PMID:23383298
- VPS51: null, systematic mutation set, small defect in vacuolar fragmentation PMID:23383298
- VPS8: null, systematic mutation set, very strong defect in vacuolar fragmentation PMID:23383298
- HCR1: null, systematic mutation set, moderate defect in vacuolar fragmentation PMID:23383298
- CIK1: null, systematic mutation set, small defect in vacuolar fragmentation PMID:23383298
- ERG6: null, systematic mutation set, small defect in vacuolar fragmentation PMID:23383298
- RAD26: null, systematic mutation set, small defect in vacuolar fragmentation PMID:23383298
- TES1: null, systematic mutation set, moderate defect in vacuolar fragmentation PMID:23383298
- DSE1: null, systematic mutation set, small defect in vacuolar fragmentation PMID:23383298
- SMU2: null, systematic mutation set, small defect in vacuolar fragmentation PMID:23383298
- EMA35: null, systematic mutation set, small defect in vacuolar fragmentation PMID:23383298
- PNS1: null, systematic mutation set, small defect in vacuolar fragmentation PMID:23383298
- COG1: null, systematic mutation set, small defect in vacuolar fragmentation PMID:23383298
- YOR338W: null, systematic mutation set, small defect in vacuolar fragmentation PMID:23383298
- YIL141W: null, systematic mutation set, small defect in vacuolar fragmentation PMID:23383298
- YHL041W: null, systematic mutation set, small defect in vacuolar fragmentation PMID:23383298
- GLC3: null, systematic mutation set, small defect in vacuolar fragmentation PMID:23383298
- VMA4: null, systematic mutation set, small defect in vacuolar fragmentation PMID:23383298
- RSA1: null, systematic mutation set, small defect in vacuolar fragmentation PMID:23383298
- ORM2: null, systematic mutation set, small defect in vacuolar fragmentation PMID:23383298
- YJL175W: null, systematic mutation set, small defect in vacuolar fragmentation PMID:23383298
- SST2: null, systematic mutation set, small defect in vacuolar fragmentation PMID:23383298
- YMR306C-A: null, systematic mutation set, small defect in vacuolar fragmentation PMID:23383298
- HEL2: null, systematic mutation set, small defect in vacuolar fragmentation PMID:23383298
- DUS4: null, systematic mutation set, small defect in vacuolar fragmentation PMID:23383298
- APL6: null, systematic mutation set, small defect in vacuolar fragmentation PMID:23383298
- MDM34: null, systematic mutation set, small defect in vacuolar fragmentation PMID:23383298
- YIL100W: null, systematic mutation set, small defect in vacuolar fragmentation PMID:23383298
- GEP3 (Gep3p): null, systematic mutation set, small defect in vacuolar fragmentation PMID:23383298
- SGO1: null, systematic mutation set, small defect in vacuolar fragmentation PMID:23383298
- TFS1: null, systematic mutation set, small defect in vacuolar fragmentation PMID:23383298
- YGP1: null, systematic mutation set, small defect in vacuolar fragmentation PMID:23383298
- PLM2: null, systematic mutation set, small defect in vacuolar fragmentation PMID:23383298
- GEP4: null, systematic mutation set, small defect in vacuolar fragmentation PMID:23383298
- YDR102C: null, systematic mutation set, small defect in vacuolar fragmentation PMID:23383298
- THI73: null, systematic mutation set, small defect in vacuolar fragmentation PMID:23383298
- MGR1 (Mgr1p): null, systematic mutation set, moderate defect in vacuolar fragmentation PMID:23383298
- CAF4: null, systematic mutation set, small defect in vacuolar fragmentation PMID:23383298
- PMT2: null, systematic mutation set, small defect in vacuolar fragmentation PMID:23383298
- SPR28: null, systematic mutation set, small defect in vacuolar fragmentation PMID:23383298
- GIN4: null, systematic mutation set, small defect in vacuolar fragmentation PMID:23383298
- SAY1: null, systematic mutation set, small defect in vacuolar fragmentation PMID:23383298
- AFB1: null, systematic mutation set, small defect in vacuolar fragmentation PMID:23383298
- PAL2: null, systematic mutation set, small defect in vacuolar fragmentation PMID:23383298
- RIP1: null, systematic mutation set, small defect in vacuolar fragmentation PMID:23383298
- PEP5 (tethering complex subunit PEP5): null, systematic mutation set, small defect in vacuolar fragmentation PMID:23383298
- HOS1: null, systematic mutation set, small defect in vacuolar fragmentation PMID:23383298
- GON7: null, systematic mutation set, small defect in vacuolar fragmentation PMID:23383298
- RPL15B: null, systematic mutation set, small defect in vacuolar fragmentation PMID:23383298
- LDM1: null, systematic mutation set, small defect in vacuolar fragmentation PMID:23383298
- DAP2 (dipeptidyl aminopeptidase): null, systematic mutation set, moderate defect in vacuolar fragmentation PMID:23383298
- TRP4: null, systematic mutation set, moderate defect in vacuolar fragmentation PMID:23383298
- ENV11 (Env11p): null, systematic mutation set, small defect in vacuolar fragmentation PMID:23383298
- CAF120: null, systematic mutation set, small defect in vacuolar fragmentation PMID:23383298

Phenotype: vacuolar morphology: abnormal (sodium chloride)
Parent terms: is a vacuolar morphology: abnormal
